orexin
Homo sapiens, Harmonizome dataset GeneRIF Biological Term Annotations

Set type: biological term
Association: gene-biological term associations from literature-supported statements describing functions of genes
Measurement: association by literature curation

Genes (15):
UBB, DYNLT1, STAR, S100B, ARRB2, HCRTR2, OPN4, HCRTR1, HIF1A, APP, CNR1, HCRT, CARTPT, NPY, LEP
